NHS
Homo sapiens, miEAA, miRTarBase mature

microRNAs (78):
hsa-miR-578, hsa-miR-1257, hsa-miR-6818-5p, hsa-miR-548ay-5p, hsa-miR-4760-3p, hsa-miR-6165, hsa-miR-548d-5p, hsa-miR-4743-3p, hsa-miR-548h-5p, hsa-miR-548az-5p, hsa-miR-548am-5p, hsa-miR-548bb-5p, hsa-miR-520f-5p, hsa-miR-548o-5p, hsa-miR-4666b, hsa-miR-338-5p, hsa-miR-32-3p, hsa-miR-382-5p, hsa-miR-6797-3p, hsa-miR-580-5p, hsa-miR-4284, hsa-miR-5692c, hsa-miR-548ak, hsa-miR-4690-5p, hsa-miR-548t-5p,
hsa-miR-548as-5p, hsa-miR-548n, hsa-miR-135a-5p, hsa-miR-548ae-5p, hsa-miR-8084, hsa-miR-548b-5p, hsa-miR-3159, hsa-miR-559, hsa-miR-3163, hsa-miR-548ab, hsa-miR-4775, hsa-miR-24-3p, hsa-miR-494-3p, hsa-miR-9-3p, hsa-miR-548ar-5p, hsa-miR-548w, hsa-miR-135b-5p, hsa-miR-590-3p, hsa-miR-580-3p, hsa-miR-4477a, hsa-miR-369-3p, hsa-miR-5692a, hsa-miR-4503, hsa-miR-153-5p, hsa-miR-651-3p,
hsa-miR-4652-3p, hsa-miR-548j-5p, hsa-miR-548a-5p, hsa-miR-548c-5p, hsa-miR-6076, hsa-miR-3909, hsa-miR-7161-5p, hsa-miR-495-5p, hsa-miR-147a, hsa-miR-6792-5p, hsa-miR-6510-5p, hsa-miR-5197-5p, hsa-miR-548i, hsa-miR-548au-5p, hsa-miR-6852-3p, hsa-miR-3671, hsa-miR-607, hsa-miR-548u, hsa-miR-8076, hsa-miR-548y, hsa-miR-4470, hsa-miR-1277-5p, hsa-miR-5692b, hsa-miR-548ap-5p, hsa-miR-889-5p,
hsa-miR-548ad-5p, hsa-miR-5011-3p, hsa-miR-548aq-5p
